neurofibromatosis
Homo sapiens, Alliance of Genome Resources disease annotations

A group of disorders characterized by an autosomal dominant pattern of inheritance with high rates of spontaneous mutation and multiple neurofibromas or neurilemmomas. NEUROFIBROMATOSIS 1 (generalized neurofibromatosis) accounts for approximately 95% of cases, although multiple additional subtypes (e.g., NEUROFIBROMATOSIS 2, neurofibromatosis 3, etc.) have been described. (From Neurochirurgie 1998 Nov;44(4):267-72)

Identifier: DOID:8712
Synonyms: Multiple Neurofibroma; multiple neurofibromas; neurofibromatoses; neurofibromatosis syndrome; neurofibromatosis syndromes
Parent terms: is a autosomal dominant disease; is a RASopathy; is a Nervous System Heredodegenerative Disorders; is a Neurocutaneous Syndromes; is a Hereditary Neoplastic Syndromes; is a neurofibroma
Child terms with annotated genes: neurofibromatosis 1 (3); neurofibromatosis-Noonan syndrome (1); schwannomatosis (5)
Evidence codes: IEA electronic annotation

Associated genes (6):
- NF1 (neurofibromin 1): implicated via orthology, IEA based on IRA1 (Sce), IRA2 (Sce), Nf1 (Dme)
- NME1 (NME/NM23 nucleoside diphosphate kinase 1): implicated via orthology, IEA based on awd (Dme)
- NME1-NME2 (NME1-NME2 readthrough): implicated via orthology, IEA based on awd (Dme)
- NME2 (NME/NM23 nucleoside diphosphate kinase 2): implicated via orthology, IEA based on awd (Dme)
- NME2P1 (NME2 pseudogene 1): implicated via orthology, IEA based on awd (Dme)
- PRUNE1 (prune exopolyphosphatase 1): implicated via orthology, IEA based on pn (Dme)

Further genes annotated to more specific terms (6):
BGLAP, COQ6, LZTR1, NF2, SMARCB1, VEGFA
